microRNA set: GO0050832 defense response to fungus
Species: Homo sapiens
Database: miEAA, miRWalk GO mature

microRNAs (12):
- hsa-miR-26b-5p
- hsa-let-7b-5p
- hsa-miR-335-5p
- hsa-miR-1-3p
- hsa-miR-7-5p
- hsa-miR-125b-5p
- hsa-miR-331-3p
- hsa-miR-193b-3p
- hsa-miR-744-5p
- hsa-miR-320a-3p
- hsa-miR-98-5p
- hsa-miR-196a-5p
